Parastagonospora nodorum: curated Gene Ontology annotations
Source: UniProt-GOA
Evidence codes: TAS traceable author statement

effector-mediated activation of host programmed cell death by symbiont (biological process, GO:0034055)
- M1GM60 (Tox3): involved in, TAS PMID:33576059
